GO term: glutamate racemase activity
Species: Escherichia coli K-12
Database: Gene Ontology annotations
Description: Catalysis of the reaction: L-glutamate = D-glutamate.
Identifier: GO:0008881
Parent terms: is a amino-acid racemase activity
Aspect: molecular function
Evidence codes: EXP inferred from experiment; IBA biological aspect of ancestor; IDA direct assay; IEA electronic annotation

Genes annotated directly (1):
- murI (glutamate racemase): enables, EXP PMID:17568739; EXP PMID:8098327; IDA PMID:8172902; IEA; 1 more
